PFKM
Homo sapiens, miEAA, miRTarBase mature

microRNAs (17):
- hsa-let-7b-5p
- hsa-miR-1199-5p
- hsa-miR-1250-3p
- hsa-miR-125a-5p
- hsa-miR-125b-5p
- hsa-miR-153-5p
- hsa-miR-2276-5p
- hsa-miR-320a-3p
- hsa-miR-4319
- hsa-miR-642a-5p
- hsa-miR-6515-3p
- hsa-miR-6734-3p
- hsa-miR-6751-3p
- hsa-miR-6807-5p
- hsa-miR-6892-3p
- hsa-miR-877-3p
- hsa-miR-92a-3p
